Organism: Xenopus tropicalis
Source: Gene Ontology annotations
Aspect: biological process
Evidence codes: IBA biological aspect of ancestor

Genes annotated directly: involved in, IBA (19):
- atg12 (autophagy related 12)
- ulk2 (unc-51 like autophagy activating kinase 2)
- ulk3 (unc-51 like kinase 3)
- atg2a (autophagy related 2A)
- atg9a (autophagy related 9A)
- snx30 (sorting nexin family member 30)
- ulk1 (unc-51 like autophagy activating kinase 1)
- stk35 (serine/threonine kinase 35)
- atg5 (autophagy related 5)
- rb1cc1 (RB1 inducible coiled-coil 1)
- atg2b (autophagy related 2B)
- snx7 (sorting nexin 7)
- atg4c (autophagy related 4C, cysteine peptidase)
- atg7 (autophagy related 7)
- atg9b (autophagy related 9B)
- atg4d (autophagy related 4D, cysteine peptidase)
- atg4a (autophagy related 4A cysteine peptidase)
- atg4b (autophagy related 4B, cysteine peptidase)
- atg13 (autophagy related 13)

GO term: piecemeal microautophagy of the nucleus
Degradation of a cell nucleus by microautophagy.
Identifier: GO:0034727
Synonyms: PMN
Parent terms: is a microautophagy; is a nucleophagy
